Gene set: abdominal pain
Species: Homo sapiens
Database: Harmonizome dataset HPO Gene-Disease Associations
Description: An unpleasant sensation characterized by physical discomfort (such as pricking, throbbing, or aching) and perceived to originate in the abdomen. (Human Phenotype Ontology, HP_0002027)
Link: http://compbio.charite.de/hpoweb/showterm?id=HP:0002027
Set type: phenotype
Association: gene-phenotype associations by mapping disease genes to disease phenotypes
Measurement: association by data aggregation

Genes (125):
- ABCC2 (ATP binding cassette subfamily C member 2)
- ABCG5 (ATP binding cassette subfamily G member 5)
- ABCG8 (ATP binding cassette subfamily G member 8)
- ALAD (aminolevulinate dehydratase)
- ALDOB (aldolase, fructose-bisphosphate B)
- APC (APC regulator of Wnt signaling pathway)
- BAZ1B (bromodomain adjacent to zinc finger domain 1B)
- BIRC3 (baculoviral IAP repeat containing 3)
- BMPR1A (bone morphogenetic protein receptor type 1A)
- BRCA1 (BRCA1 DNA repair associated)
- C4A (complement C4A (Chido/Rodgers blood group))
- CASR (calcium sensing receptor)
- CLDN16 (claudin 16)
- CLIP2 (CAP-Gly domain containing linker protein 2)
- CPOX (coproporphyrinogen oxidase)
- CTLA4 (cytotoxic T-lymphocyte associated protein 4)
- CTNNB1 (catenin beta 1)
- DDIT3 (DNA damage inducible transcript 3)
- DIS3L2 (DIS3 like 3'-5' exoribonuclease 2)
- DNASE1L3 (deoxyribonuclease 1L3)
- ECE1 (endothelin converting enzyme 1)
- EDN3 (endothelin 3)
- EDNRB (endothelin receptor type B)
- ELANE (elastase, neutrophil expressed)
- ELN (elastin)
- EPOR (erythropoietin receptor)
- EWSR1 (EWS RNA binding protein 1)
- F12 (coagulation factor XII)
- F5 (coagulation factor V)
- FOXP1 (forkhead box P1)
- FSHR (follicle stimulating hormone receptor)
- FUS (FUS DNA/RNA binding protein)
- GBA1 (glucosylceramidase beta 1)
- GDNF (glial cell derived neurotrophic factor)
- GLA (galactosidase alpha)
- GNA11 (G protein subunit alpha 11)
- GTF2I (general transcription factor IIi)
- GTF2IRD1 (GTF2I repeat domain containing 1)
- GUCY2C (guanylate cyclase 2C)
- H19 (H19 imprinted maternally expressed transcript)
- HEXB (hexosaminidase subunit beta)
- HLA-B (major histocompatibility complex, class I, B)
- HLA-DPB1 (major histocompatibility complex, class II, DP beta 1)
- HMBS (hydroxymethylbilane synthase)
- HPS1 (HPS1 biogenesis of lysosomal organelles complex 3 subunit 1)
- IGHV4-34 (immunoglobulin heavy variable 4-34)
- IL10 (interleukin 10)
- IL12RB2 (interleukin 12 receptor subunit beta 2)
- IL23R (interleukin 23 receptor)
- IL6 (interleukin 6)
- JAK2 (Janus kinase 2)
- KIT (KIT proto-oncogene, receptor tyrosine kinase)
- L1CAM (L1 cell adhesion molecule)
- LIMK1 (LIM domain kinase 1)
- LIPA (lipase A, lysosomal acid type)
- LPL (lipoprotein lipase)
- LRP5 (LDL receptor related protein 5)
- MALT1 (MALT1 paracaspase)
- MEFV (MEFV innate immunity regulator, pyrin)
- MIF (macrophage migration inhibitory factor)
- MLH1 (mutL homolog 1)
- MLYCD (malonyl-CoA decarboxylase)
- MMUT (methylmalonyl-CoA mutase)
- MPL (MPL proto-oncogene, thrombopoietin receptor)
- MSH2 (mutS homolog 2)
- MSH6 (mutS homolog 6)
- MT-CO1 (mitochondrially encoded cytochrome c oxidase I)
- MT-CO2 (mitochondrially encoded cytochrome c oxidase II)
- MT-CO3 (mitochondrially encoded cytochrome c oxidase III)
- MT-ND1 (mitochondrially encoded NADH dehydrogenase 1)
- MT-ND4 (mitochondrially encoded NADH dehydrogenase 4)
- MT-ND5 (mitochondrially encoded NADH dehydrogenase 5)
- MT-ND6 (mitochondrially encoded NADH dehydrogenase 6)
- MT-TF (mitochondrially encoded tRNA phenylalanine)
- MT-TH (mitochondrially encoded tRNA histidine)
- MT-TL1 (mitochondrially encoded tRNA leucine 1 (UUA/G))
- MT-TQ (mitochondrially encoded tRNA glutamine)
- MT-TS1 (mitochondrially encoded tRNA serine 1 (UCN))
- MT-TS2 (mitochondrially encoded tRNA serine 2 (AGU/C))
- MT-TW (mitochondrially encoded tRNA tryptophan)
- MVK (mevalonate kinase)
- NLRP12 (NLR family pyrin domain containing 12)
- NLRP3 (NLR family pyrin domain containing 3)
- NME1 (NME/NM23 nucleoside diphosphate kinase 1)
- NOD2 (nucleotide binding oligomerization domain containing 2)
- NRTN (neurturin)
- OPLAH (5-oxoprolinase, ATP-hydrolysing)
- PIGT (phosphatidylinositol glycan anchor biosynthesis class T)
- PMS2 (PMS1 homolog 2, mismatch repair system component)
- POLG (DNA polymerase gamma, catalytic subunit)
- PORCN (porcupine O-acyltransferase)
- POU6F2 (POU class 6 homeobox 2)
- PPOX (protoporphyrinogen oxidase)
- PRKCSH (PRKCSH beta subunit of glucosidase II)
- PRSS1 (serine protease 1)
- PRTN3 (proteinase 3)
- PTEN (phosphatase and tensin homolog)
- PTPN22 (protein tyrosine phosphatase non-receptor type 22)
- PTPN3 (protein tyrosine phosphatase non-receptor type 3)
- RET (ret proto-oncogene)
- RFC2 (replication factor C subunit 2)
- SCARB2 (scavenger receptor class B member 2)
- SDHB (succinate dehydrogenase complex iron sulfur subunit B)
- SDHC (succinate dehydrogenase complex subunit C)
- SDHD (succinate dehydrogenase complex subunit D)
- SEC63 (SEC63 protein translocation regulator)
- SERPING1 (serpin family G member 1)
- SLC12A3 (solute carrier family 12 member 3)
- SLC40A1 (solute carrier family 40 member 1)
- SLCO1B1 (solute carrier organic anion transporter family member 1B1)
- SLCO1B3 (solute carrier organic anion transporter family member 1B3)
- SMAD4 (SMAD family member 4)
- SOX10 (SRY-box transcription factor 10)
- SPINK1 (serine peptidase inhibitor Kazal type 1)
- STAT4 (signal transducer and activator of transcription 4)
- STK11 (serine/threonine kinase 11)
- TBL2 (transducin beta like 2)
- TET2 (tet methylcytosine dioxygenase 2)
- TLR4 (toll like receptor 4)
- TNFRSF1A (TNF receptor superfamily member 1A)
- TSC1 (TSC complex subunit 1)
- TSC2 (TSC complex subunit 2)
- TYMP (thymidine phosphorylase)
- VPS13A (vacuolar protein sorting 13 homolog A)
- WT1 (WT1 transcription factor)
